Creutzfeldt-Jakob disease
Rattus norvegicus, Rat Genome Database disease ontology annotations

A rare transmissible encephalopathy most prevalent between the ages of 50 and 70 years. Affected individuals may present with sleep disturbances, personality changes, ATAXIA; APHASIA, visual loss, weakness, muscle atrophy, MYOCLONUS, progressive dementia, and death within one year of disease onset. A familial form exhibiting autosomal dominant inheritance and a new variant CJD (potentially associated with ENCEPHALOPATHY, BOVINE SPONGIFORM) have been described. Pathological features include prominent cerebellar and cerebral cortical spongiform degeneration and the presence of PRIONS. (From N Engl J Med, 1998 Dec 31;339(27))

Identifier: DOID:11949
Synonyms: CJD; Creutzfeldt Jacob Disease; Creutzfeldt Jacob syndrome; Creutzfeldt-Jakob syndrome; familial Creutzfeldt Jakob disease; familial Creutzfeldt-Jakob diseases
Parent terms: is a dementia; is a prion disease
Child terms with annotated genes: Sporadic Creutzfeldt-Jakob Disease (7)
Evidence codes: ISO sequence orthology; ISS sequence or structural similarity

Genes annotated directly (25):
- Aldh1a1 (aldehyde dehydrogenase 1 family, member A1): ISO from CTD PMID:23349890
- Atf6 (activating transcription factor 6): ISO from CTD PMID:23349890
- Cped1 (cadherin-like and PC-esterase domain containing 1): ISO from CTD PMID:23349890
- Ctss (cathepsin S): ISO PMID:12368333
- Galc (galactosylceramidase): ISO PMID:30009661
- Il1a (interleukin 1 alpha): ISO PMID:8790403
- Klrc2 (killer cell lectin like receptor C2): ISO from CTD PMID:23349890
- Krt73 (keratin 73): ISO from CTD PMID:23349890
- Mapt (microtubule-associated protein tau): ISO PMID:27929120; ISO PMID:29368621; ISO PMID:30309804; 1 more
- Msl3l2 (male-specific lethal 3-like 2): ISO from CTD PMID:23349890
- Nefh (neurofilament heavy chain): ISO PMID:27929120
- Nefl (neurofilament light chain): ISO PMID:27929120; ISO PMID:29368621; ISO PMID:30309804; 1 more
- Prnp (prion protein): ISO from OMIM; ISO from ClinVar PMID:10079068; ISO from CTD PMID:12572668; 3 more
- Ptgs1 (prostaglandin-endoperoxide synthase 1): ISO PMID:12663931
- Ptgs2 (prostaglandin-endoperoxide synthase 2): ISO PMID:12663931
- RT1-Bb (RT1 class II, locus Bb): ISO from CTD | susceptibility, ISO from OMIM
- S100b (S100 calcium binding protein B): ISO PMID:20855493; ISO PMID:27929120
- Serpina3m (serpin family A member 3M): ISO PMID:29142239 | disease progression, ISO PMID:29142239
- Serpina3n (serpin family A member 3N): ISO PMID:29142239
- Snca (synuclein alpha): ISO PMID:18625222
- Snora16b (small nucleolar RNA, H/ACA box 16B): ISO from CTD PMID:23349890
- Srd5a3 (steroid 5 alpha-reductase 3): ISO from CTD PMID:23349890
- Stx1a (syntaxin 1A): ISO PMID:10842016
- Tubb2a (tubulin, beta 2A class IIa): ISO from CTD PMID:23349890
- Ywhag (tyrosine 3-monooxygenase/tryptophan 5-monooxygenase activation protein, gamma): ISO PMID:27929120; ISO PMID:30309804; ISO PMID:31541342

Further genes annotated to more specific terms (2):
Eif2ak2, Gucy1b1
